Organism: Homo sapiens
Source: Enrichr library Azimuth 2023
Set type: marker genes of a cell type
Resource: https://azimuth.hubmapconsortium.org/

Genes (9):
DDR2, EPAS1, FCAMR, G0S2, LAMB3, PRRX1, S100A1, VCAM1, VIT

Gene list: Tonsil-L2-cycling FDC
